Organism: Danio rerio
Source: ZFIN single-gene phenotypes, by affected structure or process
Aspect: zebrafish anatomy

Genes whose perturbation gives this phenotype (1):
- rspo1 (R-spondin 1): (absent) rspo1<y135/y135>; y1Tg/y1Tg ZDB-PUB-111027-31; (absent) y1Tg/y1Tg + MO3-rspo1 ZDB-PUB-111027-31

Phenotype: anterior mesencephalic central artery
Arteries that irrigate rostral regions of the midbrain. They extend between the basal communicating artery to the anterior cerebral vein.
Identifier: ZFA:0005052
Synonyms: AMCtA; rostral mesencephalic central artery
Parent terms: is a central artery
